Organism: Candidozyma auris
Source: Gene Ontology annotations
Aspect: biological process
Evidence codes: IEA electronic annotation

Genes annotated directly (2):
- B9J08_004299: acts upstream of or within, IEA
- CJI97_004361: acts upstream of or within, IEA

Further genes annotated to more specific terms (3):
B9J08_003791 B9J08_005123 B9J08_005225

GO term: tetrahydrofolate biosynthetic process
The chemical reactions and pathways resulting in the formation of tetrahydrofolate, 5,6,7,8-tetrahydrofolic acid, a folate derivative bearing additional hydrogens on the pterin group.
Identifier: GO:0046654
Synonyms: tetrahydrofolate anabolism; tetrahydrofolate biosynthesis; tetrahydrofolate formation; tetrahydrofolate synthesis
Parent terms: is a folic acid-containing compound biosynthetic process; is a tetrahydrofolate metabolic process
Child terms with annotated genes: 10-formyltetrahydrofolate biosynthetic process (1); tetrahydrofolate interconversion (2)
